Term: hematopoietic stem cell
Species: Mus musculus
Database: TISSUES (Jensen lab), knowledge channel; confidence from 1 to 5
Description: A blood cell progenitor or mother cell representing a slightly later stage than the blast cell; it has the capacity for both replication and differentiation, and has pluripotentiality, giving rise to precursors of various different blood cell lines, such as the proerythrocyte and myeloblast, which cannot self-replicate and must differentiate into more mature daughter cells.
Identifier: BTO:0000725
Parent terms: is a adult stem cell
Aspect: BrendaTissueOBO

Genes annotated directly: confidence 4, UniProtKB-RC (6):
Slc14a1, Psmb8, Ahsa2, Rnf139, Tek, Aste1
